Organism: Mus musculus
Source: miEAA, miRTarBase mature

microRNAs (5):
- mmu-miR-466d-5p
- mmu-miR-466i-5p
- mmu-miR-466k
- mmu-miR-466l-5p
- mmu-miR-574-5p

microRNA set: Fam213a
